Set: PMC10290283-biol-2022-0622-sm3.pdf-258-ZNF497 ZNF497
Species: Homo sapiens
Database: Enrichr library Rummagene transcription factors
Study: PMC10290283
Set type: gene sets mined from supplementary tables of open-access papers
Resource: https://rummagene.com/

Genes (39):
ANPEP, CEL, CHST1, LRRC47, TADA3, DCAF6, BHMT2, PDCD6, PARP1, DNAAF10, GSTM1, PPP1R15A, SLC35E3, NRSN1, NUP58, IQCB1, GSTM5, DAPL1, NPTX1, UBN2, TOM1L2, KCTD20, ERICH3, IMPDH2, CLEC16A,
DUSP9, RPA2, NKX2-5, CSTF3, DYNC1LI2, GALNT10, BPNT2, BCL2A1, MIIP, RAB40C, RAB30, INPP5A, SLC13A3, TEX47
